Organism: Homo sapiens
Source: Enrichr library Rare Diseases AutoRIF ARCHS4 Predictions
Set type: genes associated with a disease
Resource: https://amp.pharm.mssm.edu/geneshot/

Genes (200):
ABCC1 ABHD17A ACADVL ACAP3 ACIN1 AGPAT3 AKAP8L AKT1 AMDHD2 ANAPC2 ANKRD52 ANXA11 AP1B1 AP5Z1 APH1A ARAP1 ARHGAP4 ARHGAP45 ARHGEF1 ARHGEF18 ARHGEF2 ARL8A ATP13A1 ATXN2L ATXN7L3
BAG6 BLTP2 BTBD2 CAMTA2 CAPN15 CCAR2 CDC37 CENPB CHPF2 CIC CLASRP CLCN7 CLPTM1 CLUH CMTR1 CPSF1 CSK CSNK1G2 CTDNEP1 CUL9 CYTH1 DCAF15 DENND4B DGKZ DHX37
DHX38 DNM2 DPP7 EFHD2 EHBP1L1 ELF4 EML3 ENGASE FAM53B FASTK FBRS FBXL19 FBXW5 FHOD1 FLII GAA GAK GIT1 GMIP GNAI2 GNB2 GRINA GRK2 GRK6 GRN
HDAC10 HDAC7 HTT INF2 INPPL1 INTS1 IRAK1 ISY1-RAB43 KCNAB2 KDM2A KDM5C KLF13 KLF16 LAMP1 LENG8 LRCH4 MAF1 MAN1B1 MAN2B1 MAN2C1 MAP3K11 MAPK8IP3 MAPKAPK2 MAZ MCM3AP
MED15 MEF2D MGAT1 MINK1 MLLT6 MOGS MROH1 MXD4 MYH9 MYO9B NBEAL2 NCKAP1L NDOR1 NELFB NEURL4 NOP53 NOP9 NPLOC4 NUCB1 NUP210 OGFR PACS1 PCNX3 PHRF1 PI4KA
PI4KB PIEZO1 PIP5K1C PKD1P1 PKN1 PLCB2 PLEKHM2 PPP1R12C PPP1R9B PPP6R1 PPP6R2 PRRC2A PTK2B RAB35 RAB5C RALGDS RANGAP1 RAPGEF1 REXO1 RIN3 RPS6KA4 RUSF1 SART1 SBF1 SBNO2
SCAF1 SDF4 SEPTIN9 SF1 SGSM2 SH3BP1 SH3BP5L SIN3B SLC38A10 SMG5 SNRNP70 SRRM2 STAT6 STRN4 SUN2 SUPT5H SUPT6H SYMPK TAOK2 TATDN2 TBC1D2B TBC1D9B TCIRG1 TGFB1 TLE5
TLN1 TMEM259 TNK2 TPCN1 TRABD TRAPPC10 TRAPPC14 TTC7A TUBGCP6 TYK2 U2AF2 UBTF UPF1 USF2 USP19 WDR81 WDTC1 XAB2 ZDHHC5 ZMIZ2 ZNF316 ZNF592 ZNF865 ZSWIM8 ZYX

Gene set: Cerebellar ataxia and hypogonadotropic hypogonadism
